# Heme biosynthesis

Organism: Homo sapiens
Source: Enrichr library BioPlanet 2019
Set type: genes taking part in a curated pathway
Resource: https://tripod.nih.gov/bioplanet/

Genes (9):
ALAS2 HMBS FECH ALAD UROD CPOX UROS PPOX ALAS1
